Organism: Rattus norvegicus
Source: Alliance of Genome Resources disease annotations
Evidence codes: IEA electronic annotation

Associated genes (1):
- Cep164 (centrosomal protein 164): implicated via orthology, IEA based on CEP164 (Hsa)

Disease: nephronophthisis 15
A nephronophthisis that has material basis in homozygous or compound heterozygous mutation in the CEP164 gene on chromosome 11q.
Identifier: DOID:0111123
Synonyms: CEP164-RELATED CONDITION; NPHP15
Parent terms: is a nephronophthisis
